# cytidine transport

Organism: Bos taurus
Source: Gene Ontology annotations
Aspect: biological process
Evidence codes: IEA electronic annotation; ISS sequence or structural similarity

The directed movement of cytidine, cytosine riboside, into, out of or within a cell, or between cells, by means of some agent such as a transporter or pore.

Genes annotated directly (3):
- SLC29A3 (solute carrier family 29 member 3): involved in, IEA; ISS
- SLC29A1 (solute carrier family 29 member 1): involved in, IEA
- SLC29A2 (solute carrier family 29 member 2): involved in, IEA

Identifier: GO:0015861
Parent terms: is a pyrimidine nucleoside transport
